Organism: Homo sapiens
Source: ChEA3 tissue library, liver
Content: genes co-expressed with the factor in samples of this tissue

Co-expressed genes (300):
AKAP11, UHMK1, PCNX1, PJA2, ERBIN, ZFYVE16, CAPN7, CLOCK, SECISBP2L, FRS2, LMBRD2, CERT1, WASHC4, MTX3, CAMSAP2, FCHO2, MAP3K2, KLHL24, MIB1, PTAR1, APPBP2, KLF12, PHC3, PANK3, ELK4,
ZC3H12C, FHIP2A, BMPR2, CSNK1G3, FNDC3A, MFAP3, SLC35F5, ZNF654, GTF2A1, ZNF148, PREPL, ATP13A3, ASH1L, EDEM3, ARFGEF1, MON2, ARHGAP12, PRKD3, SMAD4, ZBTB11, FEM1C, LNPEP, JMY, FEM1B, TNKS,
STAM2, TMEM106B, RALGPS2, FBXL3, DST, SLC30A1, NECTIN3, FKTN, QKI, XIAP, ZNF24, LNPK, HECTD2, PGAP1, ATXN1, DICER1, SMAD5, AFF4, CDC73, DIS3, BLTP3B, RNF111, TMED7, MAPK8, NAA30,
RELCH, XRN1, HIPK3, IREB2, SOCS6, LYSMD3, ZBTB6, FERMT2, NF1, SETD7, SPRED1, SLC16A7, NEK7, FNDC3B, SMC5, FBXO28, LATS1, BPNT2, ATP8B1, RNF169, TRIM23, SAMD8, ANKIB1, MKLN1, DMXL1,
RAB3GAP2, PKN2, STAG1, RICTOR, CUL5, UBR3, COG5, RASAL2, RNF217, CEP120, PPP4R3B, PALS1, SEPTIN10, LTN1, ZMYND11, SOCS4, MFN1, ZNF354C, SP3, PIK3CA, ZZZ3, NOTCH2, NHLRC2, LMAN1, AHCTF1,
KLHL9, DNAJC13, ZBTB37, TBC1D12, PPP4R2, BMPR1A, DGKH, NR3C1, MAP4K3, TMEM168, MTMR9, GNG12, RC3H1, EXOC5, PURA, VCPIP1, PSD3, RP11-835E18.4, TRAPPC8, ZBED6, HMCN1, RALGAPA1, ZBTB44, OTUD4, LPP,
ATF2, CUL4B, BIRC2, SLC39A9, TASOR, PIGN, CUL3, PIK3R4, BLTP1, PRRC1, TNKS2, PTPN11, SLK, STK38L, ARHGAP5, KIF1B, EEA1, NCKAP1, SCAF11, PUM2, VEZT, TRIM2, APC, CCSER2, SKIL,
ZBTB38, HCFC2, APAF1, TOMM70, IPO8, FAM135A, CHIC1, MAN2A1, KIAA1143, SLC30A6, RANBP6, PPP1R15B, CPNE3, RASA1, POLK, ITCH, TRIP11, GSK3B, DNAJB14, TASOR2, ZNF264, RYK, SERINC1, ZNF770, FBXO11,
DIXDC1, MTR, RAB21, ARB2A, DDX59, ARFGEF2, LRP6, KCTD3, TRAPPC11, UBXN7, ZBTB1, SNX13, CDC42BPA, STRN, CAMK4, AHR, GABPA, DOCK1, CREBRF, TOR1AIP2, PCDHGB7, DOP1A, C5orf24, SCYL2, DPP8,
ZDHHC21, CASD1, SIKE1, CHM, GPALPP1, FNIP1, GOPC, EXOC8, DCTN4, TBL1XR1, ZBTB10, PIK3C2A, TCF12, SPG11, UFL1, ATM, ZKSCAN8, LRRC40, PURB, SPAG9, LARP4, NCOA2, GK5, TNPO1, ETAA1,
KLHL15, USP34, REST, KLHL28, BRWD1, WAPL, KIAA0825, CTDSPL2, WDFY3, ZC3H11A, MAML2, BTBD7, ZNF507, TRMT1L, ZNF621, HECTD1, KANSL1L, TIPARP, USP45, MED13, ZBTB33, DDX6, ESCO1, NUCKS1, ZNF217,
PDCD6IP, FBXL4, OXR1, PTPRK, WDR26, ARHGAP42, SLC4A7, PPP2R5E, CFAP97, SLC35A5, FGD4, HERC4, ZMYM1, ATR, TMEM263, AP1G1, BBS10, QSER1, USP53, UTP14C, UGCG, CHD9, TBCEL, ADAM10, SPRY3

Transcription factor: ZBTB41 (zinc finger and BTB domain containing 41)
